Pallister-Hall-like Syndrome
Homo sapiens, Rat Genome Database disease ontology annotations

Identifier: DOID:9007660
Synonyms: hamartoma of the hypothalamus; hypothalamic hamartoma; hypothalamic hamartomas; PHLS
Parent terms: is a hypothalamic disease; is a hamartoma
Evidence codes: EXP inferred from experiment; IAGP association of genotype and phenotype

Genes annotated directly (2):
- GLI3 (GLI family zinc finger 3): IAGP from ClinVar PMID:25741868
- SMO (smoothened, frizzled class receptor): EXP from CTD; IAGP from ClinVar; IAGP from OMIM; 1 more
